Organism: Homo sapiens
Source: ChEA3 tissue library, retina
Content: genes co-expressed with the factor in samples of this tissue

Co-expressed genes (300):
GRID1, OPN4, SCN4B, TTBK1, GSTM5, OR7E47P, GRM4, LPAR5, KRT16P2, MYOM2, SATL1, OR7E11P, FAM27D1, HS3ST2, OTOG, CYP2A13, GRIP2, CTXN2, KNCN, ASGR2, CYP2C18, ABI3, UST, SOX18, BEAN1,
DNM1P34, AIF1, TRAJ22, TBC1D21, KLK4, RESP18, CYP2A6, CACNA1I, FNDC7, SERPINB4, OR4C3, TREM2, VN2R17P, PIK3R6, MTND6P2, ZFP82, GOLGA6A, GJA10, MTCO2P9, KRTAP6-3, RPL34P3, MTCO2P17, AC004019.10, ANTXRL, APOC4-APOC2,
RASAL3, TRBV14, PARP11, FABP9, C8A, C11orf40, KRT126P, RP11-81A1.8, TRPV5, ZNF804B, MTND3P25, OR4C7P, MTND6P10, CCR5, RP11-69H7.2, RP11-526D8.7, CCDC63, OR52A1, AC015922.5, KRTAP21-4P, HSPA8P13, PRPF19P1, CXorf51B, GOLGA6D, SLC2A9,
RP11-566K19.5, OR2M7, SOST, LY6G6C, ADAM18, SLC7A9, CCR6, RP11-344N17.15, OR11H13P, CFHR5, RP11-654F3.1, SPZ1, GALNTL5, OR1J1, ZNF479, XXBAC-BPG637J10.3, RP11-226P1.1, GLULP3, RP4-710L4.2, CTD-3051L14.14, GAL3ST1, DPEP2, ALLC, GFRAL, CD1B,
CH17-132F21.4, FPR2, RP11-30P21.2, OR10Q2P, OR2B11, OR6X1, TCP11X1, SEMG2, SPATA31C1, AKR1C6P, ABCC6P2, HLA-DRB6, OR4A2P, FAM9B, VIPR1, DUX4L45, AC113618.2, RP11-163O19.16, CASP1P2, MTCO2P1, MMP20, RP11-189G24.2, SNAI1P1, AC016629.7, OR7E115P,
MTND4P10, ACTR3BP3, CTD-2014N11.3, HS3ST1, TCAM1P, LA16C-60G3.7, PRAMEF20, SDR42E2, KRT25, MTND1P18, MTND4P31, KLK1, HTR1E, MTND4P26, HSD3B1, FAM182B, MAGEB18, CLCN1, CLEC3B, COX6CP15, FOLH1, LARP7P4, VN1R4, CCL19, OR2L3,
FCRL4, TRPC6P1, C3orf86P, RP13-278H16.2, EXD1, OR5BE1P, USP24P1, REG3G, MTCO3P22, RPS27P5, OR4A11P, MTND2P9, MTND6P5, TSKS, CSTL1, OR5B1P, PYHIN5P, OR10P1, CMB9-14B22.1, OR10H5, GATA1, IGKV5-2, TSGA13, AC090283.3, MAGEA9B,
CEACAM7, SSX4, SSX4B, AC097499.2, AC115115.4, NF1P10, CEACAM21, C19orf84, RP11-119H12.3, NCOR1P3, ADAM2, ICOS, SYNE4, SYF2P1, GGT4P, OR1H1P, AKAP17BP, TPRG1, TNFSF14, RP11-146P2.1, RP1-92C4.1, MTND3P7, REG1A, RP11-568G20.2, MTND4LP22,
MTCO2P18, AC005094.2, MTATP6P13, MTND2P22, NBPF6, MRPS15P1, Z95114.7, DNAJA1P6, IGKJ5, MTND4LP10, TRDJ2, OR4X1, IQCH, MYO5BP1, RP11-547M24.1, ARL2BPP6, TRBV7-3, BPIFB3, RP11-393B14.2, RP11-548K12.1, SPATA31D3, OR10G3, OR10D3, RP11-104C4.2, IGKV1-17,
RP13-644M16.3, RP11-548K12.12, TNFSF8, RP11-386M24.1, C8orf74, OR6P1, CABYRP1, SFT2D3, OR8U1, RP11-812E19.13, BAK1P1, OR51A4, SLC28A1, MAGEA11, RP11-304C12.4, MTCO3P5, RP11-56P9.4, PTPN20CP, NF1P6, SOHLH1, IGKV1D-32, TPSD1, GPR139, RP11-726G23.12, FRG2IP,
KIR2DS2, OVCH1, CDX2, FSHB, CBY2, RP11-212J19.1, IGKV1OR22-1, RP13-157F18.2, AC016561.1, IQCF5, SP7, SPINK8, AC107081.1, RP11-211N8.6, DDX3P3, HNRNPA3P2, IGBP1P5, OR7E105P, RP11-1072N2.2, RP11-666A1.7, SOFU1, MTND4LP2, MTND3P5, EEF1GP6, RP11-365P13.6,
OR5H8, OR4B2P, SETP11, MTND3P17, TRIM51FP, ERVW-2, FABP12P1, MTCO2P20, ADGRE3, RP3-359N14.1, C4orf50, TRAV8-7, OR5AM1P, RP11-613F22.7, SNRPGP11, OR4C5, OR7E106P, RP13-577H12.3, CYLC1, RP3-388N15.2, MARK2P11, SNRPGP6, IGLL4P, AC004381.8, MIPEPP2

Transcription factor: ZBTB7C (zinc finger and BTB domain containing 7C)
